# T cell differentiation

Organism: Danio rerio
Source: ZFIN single-gene phenotypes, by affected structure or process
Aspect: biological process

The process in which a precursor cell type acquires characteristics of a more mature T-cell. A T cell is a type of lymphocyte whose definin characteristic is the expression of a T cell receptor complex.

Genes whose perturbation gives this phenotype (18):
- bcl11ba (BCL11 transcription factor B a): (disrupted) WT + MO1-bcl11ba ZDB-PUB-211214-34
- chtf18 (CTF18, chromosome transmission fidelity factor 18 homolog (S. cerevisiae)): (process quality) TL + MO1-chtf18 ZDB-PUB-250304-3; (decreased process quality) TL + MO1-chtf18 ZDB-PUB-250304-3
- gemin5 (gem nuclear organelle associated protein 5): (decreased occurrence) gemin5<t26393/t26393> ZDB-PUB-161124-3
- ikzf1 (IKAROS family zinc finger 1 (Ikaros)): (disrupted) ikzf1<fr105/fr105>; fr101Tg ZDB-PUB-221211-5; (disrupted) ikzf1<fr105/fr105> ZDB-PUB-221211-5; (disrupted) ikzf1<t24980/t24980> ZDB-PUB-221211-5
- il7r (interleukin 7 receptor): (disrupted) il7r<t21380/t21380> ZDB-PUB-110524-12
- jak1 (Janus kinase 1): (disrupted) jak1<t22598/t22598> ZDB-PUB-110524-12
- jak3 (Janus kinase 3 (a protein tyrosine kinase, leukocyte)): (disrupted) jak3<t25078/t25078> ZDB-PUB-110524-12
- lsm8 (LSM8 homolog, U6 small nuclear RNA associated): (decreased occurrence) lsm8<fr100/fr100> ZDB-PUB-161124-3
- med12 (mediator complex subunit 12): (delayed) med12<gl10/gl10> ZDB-PUB-110914-17
- mir142a (microRNA 142a): (disrupted) AB + MO1-mir142a ZDB-PUB-131121-28
- rpl22 (ribosomal protein L22): (decreased process quality) TL + MO1-rpl22 ZDB-PUB-250304-3; (arrested) WT + MO1-rpl22 ZDB-PUB-130312-35; (arrested) cz2Tg + MO1-rpl22 ZDB-PUB-130312-35
- rpl22l1 (ribosomal protein L22-like 1): (arrested) WT + MO1-rpl22l1 ZDB-PUB-130312-35; (arrested) cz2Tg + MO1-rpl22l1 ZDB-PUB-130312-35
- snapc3 (small nuclear RNA activating complex, polypeptide 3): (decreased occurrence) snapc3<t26426/t26426> ZDB-PUB-161124-3
- socs1a (suppressor of cytokine signaling 1a): (decreased occurrence) TU + MO3-socs1a ZDB-PUB-170308-8
- socs1b (suppressor of cytokine signaling 1b): (decreased occurrence) TU + MO1-socs1b ZDB-PUB-170308-8
- socs3a (suppressor of cytokine signaling 3a): (decreased occurrence) TU + MO2-socs3a ZDB-PUB-170308-8
- tnpo3 (transportin 3): (decreased occurrence) tnpo3<t22074/t22074>; fr101Tg ZDB-PUB-161124-3; (decreased occurrence) tnpo3<t22074/t22074> ZDB-PUB-161124-3
- zbtb17 (zinc finger and BTB domain containing 17): (decreased occurrence) TU + MO2-zbtb17 ZDB-PUB-170308-8; (decreased occurrence) zbtb17<t20463/t20463> ZDB-PUB-170308-8; (decreased occurrence) TU + MO1-zbtb17 ZDB-PUB-170308-8

Further genes annotated to more specific terms (8):
agtpbp1 dnmt1 eps15l1b prkdc rag2 slc39a6 top3a upf1

Identifier: GO:0030217
Synonyms: T lymphocyte differentiation; T-cell differentiation; T-lymphocyte differentiation
Parent terms: is a lymphocyte differentiation; is a T cell activation
Child terms with annotated genes: somatic diversification of T cell receptor genes (2); T cell differentiation in thymus (7); gamma-delta T cell differentiation (1); alpha-beta T cell differentiation (3)
